# MLXIP (MLX interacting protein)

Organism: Homo sapiens
Source: ChEA3 tissue library, pancreas
Content: genes co-expressed with the factor in samples of this tissue

Co-expressed genes (300):
CAMTA2, PPP1R12C, MAU2, SPPL2B, SLC8B1, HIP1R, FHIP2B, PCSK7, MAN2C1, NFIC, MT-ND4L, FCSK, TMEM259, MIB2, BCL3, MTATP6P1, TESK1, ARHGEF10L, ACAP3, TRAPPC14, PIP5K1C, RP11-514P8.6, SGSM3, HECTD3, TUBGCP6,
CDK10, ECHDC2, CALCOCO1, SH2B1, MROH1, IL17RC, ANKRD11, SNED1, DMPK, PACS2, PLA2G6, CNKSR1, TNFRSF14, MYO15B, CROCC, PHYKPL, TEPSIN, USP20, MVP, MGRN1, TBC1D17, LLGL2, RABEP2, AGAP6, ZSWIM8,
CHD3, FAAH, CC2D1A, DDX51, DOCK6, CLASRP, MT-CYB, PPP1R13B, HDAC10, FHIP1B, ZNF862, WASH2P, TIE1, ZNF513, MAPK8IP3, ANO9, PPIL2, MT-ATP8, RALGDS, GGA1, ENGASE, CUL9, HSD11B2, TNS2, LENG8,
TSC2, CYP4F12, WASH6P, MAP2K7, HGS, APBB3, CEP170B, SH3GL1P3, KMT2B, LZTS2, ULK3, D2HGDH, CHKB, PLXNA3, ARFGAP1, COG7, NPIPA1, TYK2, MLLT6, AKAP17A, GOLGB1, SHC2, ELF3, ZSWIM4, RHOT2,
FAM156B, IL4R, PICK1, TAF1C, SIN3B, ABHD17A, PNPLA7, STAT6, AGAP5, RAB40C, ELMO3, MT-ATP6, REXO1, SNRNP70, UBALD1, TOM1L2, GRAMD1A, ARHGEF1, AGAP3, HSF4, ARHGEF40, YJU2B, FBXO31, DENND2B, CXXC1,
DGKQ, AP1G2, SFSWAP, ZNF276, GNA11, MZF1, UNC5CL, SYNE2, NUMBL, TMEM198B, INTS11, ZACN, ATP13A1, LZTR1, VPS39, ATN1, TSHZ2, SGSM2, ZBTB7B, CCDC9, DGAT1, TECPR1, ZBTB7A, HNF1A, ELN,
RP11-274B21.3, RING1, TCIRG1, DNAH1, CICP14, SCARF1, PKD1P6, HEXD, RIPK3, EML3, PLXNB1, ZNF316, TTLL3, CRTC2, BICRA, WASH7P, SPSB3, SAFB2, CCDC57, MT-ND6, PER1, ABTB1, SZT2, NOTCH4, LIME1,
ENG, VPS28, SHFL, POLRMT, SLC39A13, MNT, RAB11FIP3, URGCP, OXER1, ADCY4, IQCE, PODN, CFAP410, ADCK5, GSDMD, PPARD, ZMIZ2, TRPM4, LCAT, C1QTNF5, PILRB, WDR13, MARK2, NEIL1, FZR1,
RP11-54I5.1, ANKHD1-EIF4EBP3, AKAP9, SPDYE16, ANKS3, SELENOO, OSBPL7, TMEM63A, FASTK, CAPN10, FBXL8, CYP2D6, AGAP4, NPIPB5, PLEKHH3, NXF1, ZDHHC1, BBS1, CLCN7, NAA60, VPS9D1, MAST2, FHOD1, CORO7, ZNF692,
MINK1, STXBP2, ZFTRAF1, MT-ND5, KIFC2, AP3D1, CENPT, MED15, AC093838.4, RP11-1212A22.4, CDK5RAP3, OAF, SULT1A3, CDK18, NPIPB3, PKD1, C1R, TLE2, BAZ2B, BAIAP2L2, DENND4B, PPP2R5B, NUMA1, AGAP9, TRABD,
PPP1R16A, FBXW4, PLEKHM1P1, GABBR1, AHSA2P, MKNK1, MCOLN1, SRRM2, AHDC1, IDUA, CLUHP3, DNM1, CDC42BPG, FLT4, TFEB, MTMR11, AMN, GLI4, PHF1, ACE, DENND6B, PNPLA2, KCTD13, ZNF335, SOD3,
SRC, ZBTB47, RUSC2, SUN2, NPDC1, ABCC3, ANKRD13D, GGT6, EXOC3L2, PLEKHA6, MYH14, UBA7, CABIN1, SH3GLB2, TMEM175, SPDYE10, AKAP8L, SPARCL1, ZNF444, RP11-155N3.4, MYO7B, ZBTB48, RFX1, DGKZ, ZBTB17
